renal urate salt excretion
Homo sapiens, Gene Ontology annotations

The elimination of urate salt or uric acid from peritubular capillaries (or surrounding hemolymph in invertebrates) into the renal tubules to be incorporated subsequently into the urine.

Identifier: GO:0097744
Parent terms: is a renal tubular secretion
Aspect: biological process
Evidence codes: IEA electronic annotation; IMP mutant phenotype

Genes annotated directly (2):
- ABCG2 (ATP binding cassette subfamily G member 2 (JR blood group)): involved in, IMP PMID:19506252; IEA
- SLC22A12 (solute carrier family 22 member 12): involved in, IEA
